# sterol metabolic process (GO:0016125)

Organism: Caenorhabditis elegans
Source: WormEnrichr library GO Biological Process GeneRIF Predicted zscore
Set type: genes predicted for the term from their co-expression with genes already linked to it

Genes (200):
F25B4.3, arl-13, unk-1, kpc-1, T27F6.8, daf-2, toe-4, gfrl-1, frm-1, fbxl-1, F46G10.2, bris-1, olrn-1, mig-38, D1054.5, F28C1.3, vhp-1, tmem-107, mca-3, par-1, F26F12.3, nhr-105, unc-16, mth-2, nhr-88,
cls-2, tent-5, plc-1, tat-2, zfh-2, Y57G11C.18, arrd-28, C33E10.4, egl-19, acy-3, T28B11.1, tos-1, Y57E12AL.3, nkb-1, ZK470.2, pod-2, unc-2, tps-2, nrx-1, abt-2, ace-2, let-756, T05C12.8, prk-1, lpin-1,
C45G7.13, nra-1, epg-5, emb-8, unc-49, dip-2, hgap-2, T05C3.2, kqt-2, mak-1, ilcr-1, C34F6.10, unc-26, pde-6, mgl-2, pitr-1, Y17G7B.21, fnip-2, F31F7.1, rbc-2, exc-5, hecd-1, inx-10, ztf-17, F55H12.3,
ptp-3, frm-7, mef-2, akap-1, camt-1, cdh-1, F09E5.12, unc-11, nurf-1, phkb-1, ipla-2, lin-14, tub-2, gon-2, unc-116, daf-4, pkg-2, lfe-2, unc-68, dlk-1, plx-1, K02A6.3, hir-1, trpp-8, nte-1,
klp-4, C36E8.4, eat-6, sma-10, sea-2, phlp-2, hif-1, C34B4.2, egl-4, aakg-1, unc-73, F59E12.6, tax-6, zfp-1, phkg-1, egl-8, efk-1, gon-1, nxf-1, pezo-1, Y105C5A.15, Y71G10AR.4, Y34D9A.8, ncr-1, drh-2,
unc-103, vab-10, kin-1, Y70G10A.3, tbc-17, cebp-1, pde-2, CC8.2, tra-1, mpz-1, mnk-1, kcc-2, nhr-5, lin-59, dapk-1, unc-53, ZC239.6, rpi-2, ckr-2, let-765, ets-4, Y57A10A.37, Y79H2A.3, pld-1, tbc-14,
crim-1, rpm-1, unc-14, T13H5.1, pek-1, ZK131.11, xbx-5, jac-1, C44H9.5, hda-4, grsp-1, lpr-2, daf-5, rig-6, unc-23, Y92H12A.5, pad-1, rgs-4, sma-9, unc-13, ndnf-1, zoo-1, Y50D7A.8, ptp-1, npr-14,
egl-44, klf-1, ret-1, lst-6, tpa-1, B0546.3, rbc-1, mth-1, F32B5.6, Y43F8C.3, mml-1, T04C9.1, pde-4, nhl-2, ztf-7, R06C1.6, skn-1, wdfy-3, spsb-1, mdl-1, nhr-45, rabx-5, acr-5, egl-10, dkf-2
